GO term: mitotic cytokinesis
Species: Candida dubliniensis CD36
Database: Gene Ontology annotations
Description: A cell cycle process that results in the division of the cytoplasm of a cell after mitosis, resulting in the separation of the original cell into two daughter cells.
Identifier: GO:0000281
Synonyms: cytokinesis after mitosis
Parent terms: is a cytoskeleton-dependent cytokinesis; is a mitotic cell cycle process
Child terms with annotated genes: mitotic actomyosin contractile ring maturation (1); mitotic cytokinetic process (13); protein localization to mitotic actomyosin contractile ring (1)
Aspect: biological process
Evidence codes: IEA electronic annotation

Genes annotated directly: acts upstream of or within, IEA (7):
- TPM2 (tropomyosin)
- YPT31 (Rab family GTPase)
- SCP1 (Scp1p)
- MYO5 (myosin 5)
- MYO1 (myosin 1)
- ARP3 (actin-related protein 3)
- MYO2 (myosin 2)

Further genes annotated to more specific terms (14):
- CD36_26170 (uncharacterized protein)
- BNI1 (formin)
- MLC1 (Mlc1p)
- COF1 (cofilin)
- GSC1 (1,3-beta-glucan synthase)
- CD36_41840 (F-actin-capping protein subunit beta)
- KIN2 (serine/threonine protein kinase)
- CD36_23140 (uncharacterized protein)
- RGD1 (Rgd1p)
- CD36_06270 (uncharacterized protein)
- CDC14 (phosphoprotein phosphatase)
- TUB4 (gamma-tubulin)
- RVS161 (amphiphysin-like protein)
- CD36_00310 (uncharacterized protein)
